GOBP_GLIOGENESIS
Homo sapiens, MSigDB 2026.2.Hs, GO biological process

gliogenesis

Exact source: GO:0042063

Members (239):
ABCA2, ABCC8, ADAT2, ADAT3, ADGRG1, ADGRG6, ADORA2A, AGER, ANO1, APP, AREG, ARHGEF10, ASCL2, ATOH1, ATP1B2, AZU1, B4GALT5, B4GALT6, BIN1, BMP2, BNIP3, BOK, C1QA, C5AR1, CADM4,
CCL2, CCL3, CCR2, CD9, CDH2, CDK1, CDK5, CDK6, CDKN2C, CERS2, CFH, CHRM1, CLCF1, CLCN2, CLU, CNP, CNTF, CNTFR, CNTN1, CNTNAP1, COL3A1, CREB1, CRKL, CSF1, CSF1R,
CSK, CSPG5, CUL4B, CX3CL1, CX3CR1, CXCR4, DAAM2, DAB1, DAB2IP, DAG1, DICER1, DISC1, DLL1, DRD3, DTX1, DUSP10, DUSP15, E2F1, EEF2, EGR2, EIF2B1, EIF2B2, EIF2B3, EIF2B4, EIF2B5,
EOMES, EPHA4, ERBB2, ERBB3, F2, FA2H, FGF10, FPR2, GCM1, GCM2, GDPD2, GFAP, GPC1, GPM6B, GPR157, GPR17, GPR183, GRB2, GRN, GSTP1, HES1, HES5, HEXB, HRAS, ID2,
IDH2, IFNG, IFNGR1, IL1B, IL33, IL34, IL6, LAMA2, LAMB1, LDLR, LGI4, LPAR1, LRP1, LRP2, LRP8, LTA, LYN, MAG, MAP2K1, MAPK1, MAPK3, MAPT, MBD1, MBOAT7, MDK,
METRN, METTL14, METTL3, MIOS, MIR125B1, MIR142, MIR146A, MIR181B1, MIR181C, MIR221, MIR222, MIR26A1, MMP14, MMP24, MXRA8, MYB, MYOC, MYRF, NCMAP, NDRG1, NDUFS2, NEGR1, NF1, NF2, NFIB,
NOG, NOTCH1, NR1D1, NR3C1, NRROS, NSUN5, NTRK2, OLIG1, OLIG2, OPALIN, P2RX4, P2RY1, P2RY12, PAFAH1B1, PALS1, PARD3, PAX2, PENK, PHOX2B, PI4KA, PICK1, PITX3, PLAG1, PLEC, PLP1,
PPP1CC, PRICKLE1, PRKCH, PRKCI, PRMT5, PRX, PSEN1, PTEN, PTN, PTPRB, PTPRZ1, QKI, RAF1, RELN, RNF10, RTN4, S100A9, S100B, SERPINE2, SHH, SIRT2, SKI, SLC45A3, SLC7A5, SLC8A3,
SOCS7, SOD1, SOS1, SOX1, SOX10, SOX11, SOX13, SOX2, SOX4, SOX6, SOX8, SOX9, SPINT1, SRGAP2, SRGAP2C, STAP1, STAT3, SUN1, SUN2, TENM4, TGFB1, TGFB2, TLR2, TMEM98, TNF,
TNFRSF1A, TNFRSF1B, TNFRSF21, TPPP, TREM2, TSPO, TTBK1, TUBA1A, VCAN, VPS54, VTN, ZMIZ1, ZNF365, ZNF488
